Compound: PCI32765 Racemate
Species: Homo sapiens
Database: DSigDB
Evidence: text mining of abstracts

Genes named with it (1):
- BTK (Bruton tyrosine kinase): PMID 22300471, 23672610, 21782064, 22612424, 21945517, 21238622
